Saponaria officinalis: curated Gene Ontology annotations
Source: UniProt-GOA
Evidence codes: IDA direct assay; ISS sequence or structural similarity

saponin biosynthetic process (biological process, GO:0016135)
- UGT73DL1 (UDP-glucosyl transferase 73DL1): involved in, IDA PMID:39043959
- UGT79T1 (UDP-glucosyl transferase 79T1): involved in, IDA PMID:39043959
- GH1 (Glycosyl hydrolase-like protein 1): involved in, IDA PMID:39043959
- CYP72A984 (Echinocystic acid 23-monooxygenase): involved in, IDA PMID:39043959
- bAS1 (Beta-amyrin synthase 1): involved in, IDA PMID:39043959
- UGT74CD1 (UDP-glucosyl transferase 74CD1): involved in, IDA PMID:39043959
- CYP716A378 (Beta-amyrin 28-monooxygenase CYP716A378): involved in, IDA PMID:39043959
- UGT73CC6 (UDP-glucosyl transferase 73CC6): involved in, IDA PMID:39043959
- SDR1 (Short-chain dehydrogenase/reductase 1): involved in, IDA PMID:39043959
- UGT79L3 (UDP-glucosyl transferase 79L3): involved in, IDA PMID:39043959
- UGT73M2 (UDP-glucosyl transferase 73M2): involved in, IDA PMID:39043959
- CSL1 (Quillaic acid 3-O-glycosyltransferase CSL1): involved in, IDA PMID:39043959
- BAHD1 (BAHD acyltransferase 1): involved in, IDA PMID:39043959
- CYP716A379 (Beta-amyrin 28-monooxygenase CYP716A379): involved in, IDA PMID:39043959

triterpenoid biosynthetic process (biological process, GO:0016104)
- UGT73DL1: involved in, IDA PMID:39043959
- UGT79T1: involved in, IDA PMID:39043959
- GH1: involved in, IDA PMID:39043959
- CYP72A984: involved in, IDA PMID:39043959
- bAS1: involved in, IDA PMID:39043959
- UGT74CD1: involved in, IDA PMID:39043959
- CYP716A378: involved in, IDA PMID:39043959
- UGT73CC6: involved in, IDA PMID:39043959
- SDR1: involved in, IDA PMID:39043959
- UGT79L3: involved in, IDA PMID:39043959
- UGT73M2: involved in, IDA PMID:39043959
- CSL1: involved in, IDA PMID:39043959
- BAHD1: involved in, IDA PMID:39043959
- CYP716A379: involved in, IDA PMID:39043959

UDP-glycosyltransferase activity (molecular function, GO:0008194)
- UGT73DL1: enables, IDA PMID:39043959
- UGT79T1: enables, IDA PMID:39043959
- UGT74CD1: enables, IDA PMID:39043959
- UGT73CC6: enables, IDA PMID:39043959
- UGT79L3: enables, IDA PMID:39043959
- UGT73M2: enables, IDA PMID:39043959

acyltransferase activity (molecular function, GO:0016746)
- BAHD1: enables, IDA PMID:39043959

beta-amyrin 28-monooxygenase activity (molecular function, GO:0102373)
- CYP716A378: enables, IDA PMID:39043959
- CYP716A379: enables, IDA PMID:39043959

beta-amyrin synthase activity (molecular function, GO:0042300)
- bAS1: enables, IDA PMID:39043959

glycosyltransferase activity (molecular function, GO:0016757)
- CSL1: enables, IDA PMID:39043959

hydrolase activity, acting on glycosyl bonds (molecular function, GO:0016798)
- GH1: enables, IDA PMID:39043959

monooxygenase activity (molecular function, GO:0004497)
- CYP72A984: enables, IDA PMID:39043959
- CYP716A378: enables, IDA PMID:39043959
- CYP716A379: enables, IDA PMID:39043959

oxidoreductase activity (molecular function, GO:0016491)
- SDR1: enables, IDA PMID:39043959

rRNA N-glycosylase activity (molecular function, GO:0030598)
- SAP9 (Ribosome-inactivating protein saporin-9): enables, ISS

cytoplasm (cellular component, GO:0005737)
- GH1: located in, IDA PMID:39043959
